microRNA set: UGGGUGG
Species: Gallus gallus
Database: miEAA, miRBase Seed family mature

microRNAs (2):
- gga-miR-12246-5p
- gga-miR-2985-5p
